GO term: ergosteryl 3-beta-D-glucoside catabolic process
Species: Aspergillus nidulans FGSC A4
Database: Gene Ontology annotations
Description: The chemical reactions and pathways resulting in the breakdown of ergosteryl 3-beta-D-glucoside.
Identifier: GO:1904462
Synonyms: ergosteryl 3-beta-D-glucoside breakdown; ergosteryl 3-beta-D-glucoside catabolism; ergosteryl 3-beta-D-glucoside degradation
Parent terms: is a steroid catabolic process; is a saponin catabolic process; is a beta-glucoside catabolic process
Aspect: biological process
Evidence codes: IBA biological aspect of ancestor; IEA electronic annotation

Genes annotated directly (1):
- ANIA_03013 (sterylglucosidase 1): involved in, IBA; IEA
